Relations of Homo sapiens UPK1A in curated interaction databases, through Pathway Commons

UPK1A interacts with A2ML1 (BioGRID) [PMID 33961781]; ABCA3 (IntAct/BioGRID) [PMID 28514442]; ABCB10 (IntAct/BioGRID) [PMID 28514442]; ACAA2 (BioGRID) [PMID 33961781]; ACTB (BioGRID) [PMID 33961781]; ADGRE5 (IntAct/BioGRID) [PMID 28514442]; ADGRL1 (IntAct/BioGRID) [PMID 28514442]; ALDH1A1 (BioGRID) [PMID 33961781]; ALG10 (IntAct/BioGRID) [PMID 28514442]; ALG11 (BioGRID) [PMID 33961781]; ALG8 (IntAct/BioGRID) [PMID 28514442]; ALG9 (IntAct/BioGRID) [PMID 28514442, 33961781]; ANO6 (IntAct/BioGRID) [PMID 28514442]; ANXA8 (BioGRID) [PMID 33961781]; APOD (BioGRID) [PMID 33961781]; ARHGAP1 (BioGRID) [PMID 33961781]; ARL6IP5 (IntAct/BioGRID) [PMID 28514442]; ARSA (BioGRID) [PMID 33961781]; ATP11C (IntAct/BioGRID) [PMID 28514442]; ATP12A (BioGRID) [PMID 33961781]; ATP2B4 (BioGRID) [PMID 33961781]; B4GALT7 (IntAct/BioGRID) [PMID 28514442]; BCKDK (HPRD) [PMID 12475947]; BSCL2 (IntAct/BioGRID) [PMID 28514442]; CALML3 (BioGRID) [PMID 33961781].
UPK1A interacts with CALML5 (BioGRID) [PMID 33961781]; CAPNS2 (BioGRID) [PMID 33961781]; CBR1 (BioGRID) [PMID 33961781]; CBR3 (BioGRID) [PMID 33961781]; CCDC167 (IntAct/BioGRID) [PMID 28514442]; CERS6 (IntAct/BioGRID) [PMID 28514442]; CIB1 (IntAct/BioGRID) [PMID 28514442]; CKAP4 (BioGRID) [PMID 33961781]; COX7A2 (BioGRID) [PMID 33961781]; CST6 (BioGRID) [PMID 33961781]; DPY19L1 (IntAct/BioGRID) [PMID 28514442]; DPY19L4 (IntAct/BioGRID) [PMID 28514442]; ECEL1 (IntAct/BioGRID) [PMID 28514442]; ERMP1 (IntAct/BioGRID) [PMID 28514442]; EVPL (BioGRID) [PMID 33961781]; FITM2 (IntAct/BioGRID) [PMID 28514442]; FZD1 (IntAct/BioGRID) [PMID 28514442]; FZD2 (IntAct/BioGRID) [PMID 28514442]; FZD3 (IntAct/BioGRID) [PMID 28514442]; FZD7 (IntAct/BioGRID) [PMID 28514442]; FZD8 (IntAct/BioGRID) [PMID 28514442]; GAN (BioGRID) [PMID 33961781]; GDPD3 (BioGRID) [PMID 33961781]; GJA1 (IntAct/BioGRID) [PMID 28514442]; GJC1 (IntAct/BioGRID) [PMID 28514442].
UPK1A interacts with GP1BB (IntAct/BioGRID) [PMID 28514442]; GPR89A (IntAct/BioGRID) [PMID 28514442]; GPR89B (BioGRID) [PMID 28514442]; GSDMA (BioGRID) [PMID 33961781]; H2AC20 (BioGRID) [PMID 33961781]; HIP1R (BioGRID) [PMID 33961781]; HMOX1 (BioGRID) [PMID 33961781]; HSPA1A (BioGRID) [PMID 33961781]; HSPA1B (BioGRID) [PMID 33961781]; HSPA7 (BioGRID) [PMID 33961781]; IMPA2 (BioGRID) [PMID 33961781]; ISOC2 (BioGRID) [PMID 33961781]; IVL (BioGRID) [PMID 33961781]; JUP (BioGRID) [PMID 33961781]; LCN2 (BioGRID) [PMID 33961781]; LEMD2 (IntAct/BioGRID) [PMID 28514442]; LETMD1 (IntAct/BioGRID) [PMID 28514442]; LGALS7 (BioGRID) [PMID 33961781]; LGALS7B (BioGRID) [PMID 33961781]; LMF2 (IntAct/BioGRID) [PMID 28514442]; LPCAT3 (IntAct/BioGRID) [PMID 28514442]; LRRC8A (IntAct/BioGRID) [PMID 28514442]; MAOB (BioGRID) [PMID 33961781]; MBOAT7 (IntAct/BioGRID) [PMID 28514442]; MFSD12 (BioGRID) [PMID 33961781].
UPK1A interacts with MFSD5 (IntAct/BioGRID) [PMID 28514442]; MTCH2 (BioGRID) [PMID 33961781]; NAGK (BioGRID) [PMID 33961781]; NAT14 (IntAct/BioGRID) [PMID 28514442]; NCCRP1 (BioGRID) [PMID 33961781]; NDC1 (IntAct/BioGRID) [PMID 28514442]; NEK4 (IntAct/BioGRID) [PMID 25798074]; NIPSNAP3A (BioGRID) [PMID 33961781]; NLRX1 (BioGRID) [PMID 33961781]; PCYOX1 (BioGRID) [PMID 33961781]; PGAP1 (IntAct/BioGRID) [PMID 28514442]; PIGM (IntAct/BioGRID) [PMID 28514442]; PIGO (IntAct/BioGRID) [PMID 28514442]; PM20D1 (BioGRID) [PMID 33961781]; PMVK (BioGRID) [PMID 33961781]; POMGNT2 (BioGRID) [PMID 33961781]; POMT1 (IntAct/BioGRID) [PMID 28514442]; POMT2 (IntAct/BioGRID) [PMID 28514442]; PPL (BioGRID) [PMID 33961781]; PPP2R5A (BioGRID) [PMID 33961781]; PPP2R5B (BioGRID) [PMID 33961781]; PSMD10 (BioGRID) [PMID 33961781]; RAB5A (BioGRID) [PMID 33961781]; RAB5B (BioGRID) [PMID 33961781]; RER1 (IntAct/BioGRID) [PMID 28514442].
UPK1A interacts with S100A2 (BioGRID) [PMID 33961781]; S100A7 (BioGRID) [PMID 33961781]; S100A8 (BioGRID) [PMID 33961781]; S100A9 (BioGRID) [PMID 33961781]; S1PR5 (IntAct/BioGRID) [PMID 28514442]; SBSN (BioGRID) [PMID 33961781]; SDR9C7 (BioGRID) [PMID 33961781]; SEC11A (BioGRID) [PMID 33961781]; SELENOT (IntAct/BioGRID) [PMID 28514442]; SERPINA3 (BioGRID) [PMID 33961781]; SERPINB3 (BioGRID) [PMID 33961781]; SERPINB4 (BioGRID) [PMID 33961781]; SFTPD (IntAct) [PMID 28228557]; SIDT2 (IntAct/BioGRID) [PMID 28514442]; SLC12A9 (IntAct/BioGRID) [PMID 28514442]; SLC15A4 (IntAct/BioGRID) [PMID 28514442]; SLC16A10 (IntAct/BioGRID) [PMID 28514442]; SLC25A31 (BioGRID) [PMID 33961781]; SLC29A1 (IntAct/BioGRID) [PMID 28514442, 33961781]; SLC44A1 (IntAct/BioGRID) [PMID 28514442]; SLC44A5 (IntAct/BioGRID) [PMID 28514442]; SLC47A1 (IntAct/BioGRID) [PMID 28514442]; SLC49A4 (IntAct/BioGRID) [PMID 28514442]; SLC52A2 (IntAct/BioGRID) [PMID 28514442]; SLC6A9 (IntAct/BioGRID) [PMID 28514442].
UPK1A interacts with SLC7A2 (IntAct/BioGRID) [PMID 28514442]; SMTNL2 (BioGRID) [PMID 33961781]; SOAT1 (IntAct/BioGRID) [PMID 28514442]; SPPL2B (IntAct/BioGRID) [PMID 28514442]; SULT2B1 (BioGRID) [PMID 33961781]; TGM1 (BioGRID) [PMID 33961781]; TIMM29 (BioGRID) [PMID 33961781]; TLCD4 (IntAct/BioGRID) [PMID 28514442]; TMEM120A (IntAct/BioGRID) [PMID 28514442]; TMEM164 (IntAct/BioGRID) [PMID 28514442]; TMEM179B (IntAct/BioGRID) [PMID 28514442]; TMEM214 (IntAct/BioGRID) [PMID 28514442]; TMEM219 (IntAct/BioGRID) [PMID 28514442]; TMEM222 (IntAct/BioGRID) [PMID 28514442]; TMEM223 (IntAct/BioGRID) [PMID 28514442]; TMEM231 (IntAct/BioGRID) [PMID 28514442]; TMEM39A (IntAct/BioGRID) [PMID 28514442]; TMEM62 (IntAct/BioGRID) [PMID 28514442]; TMEM87A (IntAct/BioGRID) [PMID 28514442]; TMPPE (IntAct/BioGRID) [PMID 28514442]; TRPM4 (IntAct/BioGRID) [PMID 28514442]; TUSC3 (IntAct/BioGRID) [PMID 28514442]; TYMP (BioGRID) [PMID 33961781]; UGT8 (IntAct/BioGRID) [PMID 28514442]; UNC93B1 (IntAct/BioGRID) [PMID 28514442].
UPK1A interacts with UPK2 (BioGRID) [PMID 12475947]; XPR1 (IntAct/BioGRID) [PMID 28514442]; YOD1 (BioGRID) [PMID 33961781]; ZDHHC18 (IntAct/BioGRID) [PMID 28514442].